Transcription factor: NR4A3 (nuclear receptor subfamily 4 group A member 3)
Species: Homo sapiens
Database: ChEA3 tissue library, circulatory
Content: genes co-expressed with the factor in samples of this tissue

Co-expressed genes (300):
GPAT3, RPL21P47, RPL5P14, FNIP2, IRS2, MPC1, PIK3R1, CTB-50L17.14, RETREG1, PACRG, LRRC2, FRMD1, RP11-618N24.1, TMOD1, ABRA, C11orf96, PLIN5, ZNF331, TPO, SLC25A4, NR4A1, QRFPR, SLC19A2, RPL3L, SORBS1,
ART3, ITGA9, TNNC1, AKAP13, PRSS45P, RBM20, MYOZ2, B4GALNT3, CKMT2, CPT1B, PKP2, ITGAD, TNNI3, PDZD2, AF121897.4, SLC5A1, HRC, MYOM1, SLC2A4, LMOD2, ASB11, RP1-206D15.5, CDIN1, TRIM63, CKM,
SGIP1, LARP4P, CPEB4, RORC, ATCAY, SPTB, PIP5K1B, C8orf34, LRRN1, MYOM2, CDK18, AKAP19, TXLNB, MYH7B, CTNNA3, SLC26A9, TATDN2P3, RPL7P3, RP11-5N11.1, MYH14, HIF3A, HMGCS2, CH17-472G23.4, UBE2L2, SLC8A1,
TNNT2, HHATL, CBLB, LARGE1, PAIP2B, RBM24, TCAP, FABP3, ADCY5, HP, RP11-666A20.3, CYP2J2, ACE2, NDRG2, ASB10, CFAP61, FILIP1, PRSS42P, SPHKAP, CPVL, GALNT17, TPST2P1, C14orf180, WI2-1896O14.1, TESC,
KLF15, DUSP26, RP11-203L2.3, POPDC2, TBX20, PRSS50, AC009313.2, CFL1P3, PER1, CTNND2, MYH7, RP11-693N9.1, MYL2, PPARGC1B, CAV3, KBTBD12, NDUFA5, ACTN2, RD3L, GPR17, MAN1A2P1, AC073072.1, APOBEC2, MYOT, ADPRHL1,
LPL, SIRT1, RASL10B, SIK1, CACNB2, C10orf62, EIF1B, DIPK1C, KCNH2, HFM1, RP11-305L7.5, LRRC14B, SCAPER, PDE7A, CTD-2183H9.7, RP11-56H7.2, KCNQ1, ARHGAP26, PPARGC1A, TUBB4BP5, TARS3, SMPX, FBXO40, TACC2, ACOT11,
MYL3, AC004076.7, OBSCN, KBTBD13, DHRS7C, KIF21A, TATDN2P1, KLHL24, APOD, CRYAB, NRAP, ZNF141, SCIMP, ALDH1L1, PRKAA2, MTUS2, WNK2, SACK1F, PRIMA1, RRAGD, COX6A2, USP2, ARHGAP10, PRDM16, GNG7,
DSCAML1, EPC1, RP11-347C12.1, EGF, ST8SIA5, PDE3A, PRELP, RP11-597M17.2, CCL22, GULOP, FN3K, MLIP, TNNI3K, PPP1R9A, RP11-648L3.1, SRL, ANKH, AC094019.4, MARK3, RP11-96A1.4, BMPR1AP1, RP11-30P21.2, TSPOAP1, PGAM2, DAPK2,
PFKFB2, MYBPC3, TMEM116, C10orf71, PNRC1, ADHFE1, HRK, USP54, GPRASP1, KLHL38, KCNJ5, YBX2, ESRRG, CASZ1, HMGN1P16, ANKRD12, RALGAPA1, COBL, PPP1R1A, KIF1A, MYO18B, TRIM54, EPHX2, SLC4A3, OR6U2P,
SMIM5, RP11-507J18.1, CSNK1A1P1, RYR2, CSPP1, IGSF9B, AASS, LRRC39, RCSD1, PRSS44P, FAM151A, SRGAP3, PLCXD3, IRX6, FYB2, GABPB2, DDX50P1, GKAP1, STOX2, GUSBP3, CREBRF, L3MBTL4, CRYM, PROM2, ZNF554,
MXI1, RP11-541H12.1, ETF1P2, ZNF585A, SNX29P2, MCF2L, HPR, TNRC6C, MOB3B, PRKN, JPH1, PABIR3, OR7D2, TCF23, JAKMIP2, PIGH, ADAM1B, KLHL40, ZNF483, ADCY1, MTND1P21, SORBS2, CFAP74, SLC2A3P2, MEF2A,
TUT4, ACSS1, C2orf92, PDE4DIP, DSC2, MITF, CCDC141, GTF2IRD2, CTD-2062F14.2, AC009060.1, GFI1B, PLN, RP11-315D13.1, TMEM176B, LCN10, RP11-141C7.2, VIPR2, KMT2E, VXN, TRIM73, RP11-588F10.1, AC004813.1, DPY19L2, PPP2R5C, FHIP1A
